Organism: Homo sapiens
Source: Probes & Drugs

Targets (29):
- ALDH1A1 (aldehyde dehydrogenase 1 family member A1): biochemical pActivity 4.68
- ALOX15 (arachidonate 15-lipoxygenase): biochemical pActivity 5.3
- ALPG (alkaline phosphatase, germ cell): biochemical pActivity 4.22
- ALPL (alkaline phosphatase, biomineralization associated): biochemical pActivity 4.07
- CDK5 (cyclin dependent kinase 5): biochemical pActivity 4.76
- CDK5R1 (cyclin dependent kinase 5 regulatory subunit 1): biochemical pActivity 4.76
- CYP3A4 (cytochrome P450 family 3 subfamily A member 4): biochemical pActivity 4.8
- FBXO3 (F-box protein 3): biochemical pActivity 4.95
- FFP: biochemical pActivity 5.6
- FGB (fibrinogen beta chain): biochemical pActivity 5.03
- GAA (alpha glucosidase): biochemical pActivity 5.5
- HPGD (15-hydroxyprostaglandin dehydrogenase): biochemical pActivity 5.95
- HSD17B10 (hydroxysteroid 17-beta dehydrogenase 10): biochemical pActivity 5.8
- IAP: biochemical pActivity 4.3
- KDM4E (lysine demethylase 4E): biochemical pActivity 5.58
- KMT2A (lysine methyltransferase 2A): biochemical pActivity 4.4
- L3MBTL1 (L3MBTL histone methyl-lysine binding protein 1): biochemical pActivity 6.9
- MAPK1 (mitogen-activated protein kinase 1): biochemical pActivity 4.8
- MAPT (microtubule associated protein tau): biochemical pActivity 5.4
- MCL1 (MCL1 apoptosis regulator, BCL2 family member): biochemical pActivity 5.46
- MEN1 (menin 1): biochemical pActivity 4.4
- MPI (mannose phosphate isomerase): biochemical pActivity 4.58
- PHKA2 (phosphorylase kinase regulatory subunit alpha 2): biochemical pActivity 5.05
- POLB (DNA polymerase beta): biochemical pActivity 4.9
- RECQL (RecQ like helicase): biochemical pActivity 4.4
- RORC (RAR related orphan receptor C): biochemical pActivity 4.85
- TDP1 (tyrosyl-DNA phosphodiesterase 1): biochemical pActivity 6.32
- TGR: biochemical pActivity 6.15
- TP53 (tumor protein p53): biochemical pActivity 4.5

Compound: HAEMATOXYLIN
